Transcription factor: SOX13 (SRY-box transcription factor 13)
Species: Homo sapiens
Database: ChEA3 tissue library, breast
Content: genes co-expressed with the factor in samples of this tissue

Co-expressed genes (300):
ADCY6, TRIM3, PLEKHA6, TMEM268, ERBB3, ARHGEF17, TGFB3, HID1, SGSH, TP53I11, BBS1, BNIPL, CLN3, NBEAL2, SIDT2, CANT1, CDAN1, GORASP1, NUMA1, IQCE, SPINT1, CPAMD8, FCSK, ZER1, SMARCC2,
ACAD10, RUSF1, DVL3, NCKAP5L, PROB1, SUOX, RGL2, CAMSAP3, CASZ1, TNRC18, PHKA2, CACFD1, USP21, ANAPC2, RARA, PLEKHH3, IVD, INTS3, NHSL3, PLXNB2, ZMIZ1, CSAD, SSH3, MAN2A2, MBD6,
TMEM45B, SUPT6H, INHBB, INPP5J, TMEM94, PBX1, R3HDM2, TSC2, WFS1, ZNF704, PPIL2, CARD14, WDR24, ANKHD1-EIF4EBP3, DLX3, CREB3L4, MT-CYB, KCNC3, PNPLA7, GHR, VIPR1, METTL25B, EPS8L1, CRIP2, TMEM63A,
SYNE4, ESRP2, ARRDC1, TJP3, IQSEC1, ALAD, BAHD1, MCCC1, MT-ND4, LAMB2, RNF31, PAK4, NPDC1, EFHD1, ZNF213, INTS1, ARHGEF38, ZNF467, RERE, ABCA2, PTGER3, SAMD10, ENGASE, TRPM4, SYNGAP1,
DLG2, MED12, EPB41L1, SPDEF, GAA, GGT6, ARHGAP1, RHBDF1, TMEM184A, PHF12, TBC1D10B, ASAP3, SYNGR1, ZBTB7B, SELENBP1, DOP1B, ADGRL1, ANXA6, IFT140, C1orf115, TNRC6C, GBF1, TMEM150A, KATNIP, PHF8,
AP1G2, JUP, PRR12, TOM1L2, TBC1D17, CCDC97, CORO1B, POLL, PKD1, MAFK, GTF2IRD2B, SYVN1, MTCL2, RHOB, HDAC5, TMEM8B, REEP5, SGSM2, RP11-680E19.2, ACVR1B, JMJD7-PLA2G4B, RABEP2, EXOC7, TMEM132A, SHANK2,
SUSD2, MCF2L, TMEM80, PPP1R13B, MMEL1, CASKIN2, LTBP3, ZNF444, ATF6B, CELSR3, TP53INP2, CISH, SCAMP4, TEAD3, FOXO6, USP54, PIGQ, BCAM, ADAM15, DMPK, SEC24C, TSPAN15, MLLT6, TAF1C, FOXA1,
EPN3, P4HTM, DAGLA, CUL7, TNS2, FASN, RP11-575N15.1, SORL1, SRRM2, BRF1, IL17RC, SGSM3, LAMA5, POMT1, PGCKA1, RALGPS1, CGN, SH3GLB2, PCDHA3, WBP1, PLEKHM1P1, ARHGAP32, GSE1, PRSS22, MT-ND5,
DDR1, SEMA4A, EML3, AC005077.14, RORC, MEF2D, NECAB3, SDHAP2, SLC26A11, GRK2, ROGDI, LMCD1, CYBC1, TMC6, GALNT6, ABCA3, ARHGEF11, FAAH, FA2H, PI4KA, PLEKHA7, TMC4, AMDHD2, ACBD4, GHDC,
MAP3K11, DENND4B, EHMT1, MGRN1, EHMT2, TLE2, PDK2, MED24, SLC25A29, RHPN1, SLC5A6, KAZALD1, NECTIN2, GALNT10, ZNF316, ZSCAN18, SREBF1, TKFC, RAB5C, PRKCD, SRCIN1, REEP6, VPS26B, SRCAP, SLC16A8,
FBXW4, TMPRSS13, ATN1, DTX3, ZBTB42, KIAA0319L, RUSC1, PPIP5K1, MYO15B, ELAPOR1, MTCO2P32, SUMO2P12, GRIN1, ZNF710, POLM, CAMK2G, DGKZ, VPS52, KDM2A, APBB3, LMF1, ABCC6, WDR6, WWC3, ZNF687,
PLA2G4F, KCNJ11, CRACR2B, PPP1R37, ARFIP2, ELL3, MT-ND4L, PACS2, CNNM4, MAU2, DIPK1B, PCDH1, PKD1P1, LRSAM1, ABCD1, THNSL2, KMT2B, ACP2, NOTCH3, REPIN1, SLC9A8, SLC52A3, IFT172, OBSL1, PIGS
